Disease: Tangier disease
Species: Homo sapiens
Database: Alliance of Genome Resources disease annotations
Description: A hypolipoproteinemia that is characterized by markedly reduced levels of plasma high density lipoproteins resulting in tissue accumulation of cholesterol esters and that has material basis in homozygous or compound heterozygous mutation in the ABCA1 gene on chromosome 9q31.
Identifier: DOID:1388
Synonyms: A-alphalipoprotein neuropathies; A-alphalipoprotein Neuropathy; Alpha High Density Lipoprotein Deficiency Disease; analphalipoproteinemia; Analphalipoproteinemias; Cholesterol Thesaurismoses
Parent terms: is a polyneuropathy; is a Hypoalphalipoproteinemias
Evidence codes: IAGP association of genotype and phenotype; IEA electronic annotation

Associated genes (1):
- ABCA1 (ATP binding cassette subfamily A member 1): implicated, IAGP PMID:10431236; IAGP PMID:11086027; IAGP | implicated via orthology, IEA based on Abca1 (Mmu)
